Curated Gene Ontology annotations of one organism
Evidence codes: ISS sequence or structural similarity

mitochondrial inner membrane (cellular component, GO:0005743)
- MT-CYB (Cytochrome b): located in, ISS

Organism: Genetta tigrina
